Organism: Mus musculus
Source: Mouse Genome Informatics, Mammalian Phenotype annotations of single-gene genotypes

Genes whose perturbation gives this phenotype (22):
- Cpa1 (carboxypeptidase A1, pancreatic): Cpa1<tm1.1Satom>/Cpa1<tm1.1Satom> PMID:30045879
- Fgfr2 (fibroblast growth factor receptor 2): Fgfr2<tm1.1Dsn>/Fgfr2<tm1.1Dsn> PMID:12559489; Fgfr2<m1Sgg>/Fgfr2<m1Sgg> PMID:20503384
- Tmed6 (transmembrane p24 trafficking protein 6): Tmed6<em1(IMPC)Rbrc>/Tmed6<em1(IMPC)Rbrc>
- Pdpk1 (3-phosphoinositide dependent protein kinase 1): Pdpk1<tm1Dral>/Pdpk1<tm1Dral> PMID:18347057
- Hlx (H2.0-like homeobox): Hlx<tm1Rph>/Hlx<tm1Rph> PMID:8557196
- Morc2a (microrchidia 2A): Morc2a<em1(IMPC)Wtsi>/Morc2a<em1(IMPC)Wtsi>
- Sec23b (SEC23 homolog B, COPII coat complex component): Sec23b<Gt(AD0407)Wtsi>/Sec23b<Gt(AD0407)Wtsi> PMID:22745161
- Ift88 (intraflagellar transport 88): Ift88<Tg737Rpw>/Ift88<Tg737Rpw> PMID:15226261; Ift88<Tg737Rpw>/Ift88<Tg737Rpw> PMID:15580285
- Pdx1 (pancreatic and duodenal homeobox 1): Pdx1<tm1Cvw>/Pdx1<tm1.1Stof> PMID:19487809
- Prox1 (prospero homeobox 1): Prox1<tm1Gco>/Prox1<tm1Gco> PMID:16122728
- Fgf10 (fibroblast growth factor 10): Fgf10<tm1Ska>/Fgf10<tm1Ska> PMID:11062007
- Rfx6 (regulatory factor X, 6): Rfx6<tm1.1(EGFP/cre)Mger>/Rfx6<tm1.1(EGFP/cre)Mger> PMID:20148032
- B9d2 (B9 protein domain 2): B9d2<tm1a(EUCOMM)Wtsi>/B9d2<tm1a(EUCOMM)Wtsi>
- Tle3 (transducin-like enhancer of split 3): Tle3<tm1Jcc>/Tle3<tm1Jcc> PMID:22434868
- Prss3b (serine protease 3B): Prss3b<tm1.1Satom>/Prss3b<+> PMID:30487519
- Fbxl20 (F-box and leucine-rich repeat protein 20): Fbxl20<tm1Seto>/Fbxl20<tm1Seto> PMID:17803915
- Cftr (CF transmembrane conductance regulator): Cftr<tm1Unc>/Cftr<tm1Unc> PMID:1380723
- Egfr (epidermal growth factor receptor): Egfr<tm1Rdk>/Egfr<tm1Rdk> PMID:10821760
- Arl3 (ADP-ribosylation factor-like 3): Arl3<Gt(OST263303)Lex>/Arl3<Gt(OST263303)Lex> PMID:16565502
- Plvap (plasmalemma vesicle associated protein): Plvap<tm1.2Rvst>/Plvap<tm1.2Rvst> PMID:23237953
- Uox (urate oxidase): Uox<em1(IMPC)Ccpcz>/Uox<+>
- Tk1 (thymidine kinase 1): Tk1<tm1Vnd>/Tk1<tm1Vnd> PMID:12559842

Further genes annotated to more specific terms (12):
Agtr2, Atf4, Col5a3, E2f1, epi, Hnf1a, Onecut1, Pbx1, Rdh10, Sik3, Slc2a2, Thbs1

Phenotype: small pancreas
decrease of the size of the pancreas compared to controls
Identifier: MP:0004247
Synonyms: decreased pancreas size; reduced pancreas size
Parent terms: is a abnormal pancreas size
Child terms with annotated genes: decreased pancreas weight (9); pancreas hypoplasia (7)
